# NAD(P)-binding domain

Organism: Homo sapiens
Source: Harmonizome dataset InterPro Predicted Protein Domain Annotations
Set type: protein domain
Association: protein-protein domain associations by sequence similarity to domain signatures
Measurement: association by computational motif search

Genes (168):
AASS, ACLY, ADH1A, ADH1B, ADH1C, ADH4, ADH5, ADH6, ADH7, AHCY, AHCYL1, AHCYL2, AK7, ASPDH, ATG7, BDH1, BDH2, BLVRA, BLVRB, BST1, CBR1, CBR3, CBR4, CD38, CRYL1,
CRYM, CRYZ, CRYZL1, CTBP1, CTBP2, DCXR, DECR1, DECR2, DHDH, DHRS1, DHRS11, DHRS12, DHRS13, DHRS2, DHRS3, DHRS4, DHRS7, DHRS7B, DHRS7C, DHRS9, DHRSX, EHHADH, FAR1, FAR2, FASN,
FDXR, FMO1, FMO5, G6PD, GALE, GAPDH, GAPDHS, GFOD1, GFOD2, GFUS, GLUD1, GLUD2, GLYR1, GMDS, GPD1, GPD1L, GRHPR, H6PD, HADH, HADHA, HIBADH, HPGD, HSD11B1, HSD11B1L, HSD11B2,
HSD17B1, HSD17B10, HSD17B11, HSD17B12, HSD17B13, HSD17B14, HSD17B2, HSD17B3, HSD17B4, HSD17B6, HSD17B7, HSD17B8, HSD3B1, HSD3B2, HSD3B7, HSDL1, HSDL2, HTATIP2, ISYNA1, KCNMA1, KCNT1, KCNT2, KCNU1, KDSR, LDHA,
LDHAL6A, LDHAL6B, LDHB, LDHC, MAT2B, MDH1, MDH1B, MDH2, ME1, ME2, ME3, MECR, MOCS3, MTHFD1, MTHFD1L, MTHFD2, MTHFD2L, NAE1, NDUFA9, NMRAL1, NOXRED1, NSDHL, PECR, PGD, PHGDH,
PPOX, PTGR1, PTGR2, PTGR3, PYCR1, PYCR2, PYCR3, QDPR, RDH10, RDH11, RDH12, RDH13, RDH14, RDH16, RDH5, RDH8, RTN4IP1, SAE1, SCCPDH, SDR16C5, SDR39U1, SDR42E1, SDR9C7, SORD, SPR,
STEAP2, STEAP3, STEAP4, SUCLG1, TGDS, TP53I3, UBA1, UBA2, UBA3, UBA5, UBA6, UBA7, UEVLD, UGDH, UXS1, VAT1, VAT1L, WWOX

Link: https://www.ebi.ac.uk/interpro/entry/IPR016040
